STRADA (STE20 related adaptor alpha)
Homo sapiens, KEA3, mentha library

Content: binding partners from mentha

Interacting proteins (8):
CAB39, STK11, PIP4K2A, CAB39L, HSP90AA1, FBXL19, SHMT2, XPO1
